# fibroblast growth factor receptor signaling pathway

Organism: Rattus norvegicus
Source: Gene Ontology annotations
Aspect: biological process
Evidence codes: IBA biological aspect of ancestor; IDA direct assay; IEA electronic annotation; IGI genetic interaction; IMP mutant phenotype; IPI physical interaction; ISO sequence orthology; ISS sequence or structural similarity; TAS traceable author statement

The series of molecular signals generated as a consequence of a fibroblast growth factor receptor binding to one of its physiological ligands.

Genes annotated directly (23):
- Shcbp1 (SHC binding and spindle associated 1): involved in, IBA; IEA; ISO
- Fgfr3 (fibroblast growth factor receptor 3): acts upstream of or within, ISO | involved in, IDA PMID:15231666; IEA; IBA; ISO
- Fgf16 (fibroblast growth factor 16): acts upstream of or within, IGI with Fgfr4 PMID:10766846 | involved in, IBA
- Fgf3 (fibroblast growth factor 3): acts upstream of or within, ISO | involved in, IBA; IEA
- Cep57 (centrosomal protein 57): involved in, IEA; ISO
- Flrt2 (fibronectin leucine rich transmembrane protein 2): involved in, ISS; ISO
- Fgfrl1 (fibroblast growth factor receptor-like 1): involved in, IEA
- Flrt3 (fibronectin leucine rich transmembrane protein 3): involved in, ISS; IEA; ISO
- Fgf20 (fibroblast growth factor 20): acts upstream of or within, IDA PMID:12704805 | involved in, IBA
- Fgf1 (fibroblast growth factor 1): acts upstream of or within, ISO | involved in, ISS; IBA; ISO
- Fgfr1 (Fibroblast growth factor receptor 1): acts upstream of or within, ISO | involved in, IEA; ISS; IBA; ISO
- Fgfr4 (fibroblast growth factor receptor 4): acts upstream of or within, IPI with UniProtKB:O54796 PMID:10766846; IPI with UniProtKB:P15655 PMID:10766846; ISO | involved in, IEA; IBA; ISO
- Kl (Klotho): involved in, IBA
- Trim71 (tripartite motif containing 71): involved in, ISS; ISO
- Fgf10 (fibroblast growth factor 10): acts upstream of or within, ISO | involved in, TAS PMID:12565793; IBA
- Ext1 (exostosin glycosyltransferase 1): acts upstream of or within, ISO | acts upstream of or within positive effect, ISO
- Iqgap1 (IQ motif containing GTPase activating protein 1): involved in, IEA; ISO
- Fgf19 (fibroblast growth factor 19): acts upstream of or within, ISO | involved in, IEA; IBA
- Fgf9 (fibroblast growth factor 9): acts upstream of or within, ISO | involved in, IDA PMID:15231666; IBA
- Fgfr2 (fibroblast growth factor receptor 2): acts upstream of or within, ISO | involved in, IDA PMID:15282342; IMP PMID:15292181; IEA; IBA; 1 more
- Tbx2 (T-box transcription factor 2): involved in, IEA; ISO
- Fgf2 (fibroblast growth factor 2): acts upstream of or within, IPI with UniProtKB:P21803 PMID:10766846; IPI with Fgfr4 PMID:10766846; ISO | involved in, IBA; IEA; ISO
- Rab14 (RAB14, member RAS oncogene family): involved in, ISS; ISO

Genes annotated directly: acts upstream of or within, ISO (12):
Ccn2, Crkl, Fat4, Fgf6, Fgf8, Frs2, Grb2, Ift80, Klb, Ndst1, Rhod, Sos1

Genes annotated directly: involved in, ISO (6):
Chrd, Enpp1, Flrt1, Kif16b, Nog, Ptpn11

Genes annotated directly: acts upstream of or within, ISO | involved in, IBA (7):
Fgf17 Fgf18 Fgf23 Fgf4 Fgf5 Fgf7 Frs3

Shown not to apply (2):
- Fgf12 (fibroblast growth factor 12): acts upstream of or within, ISO
- Fgf14 (fibroblast growth factor 14): acts upstream of or within, ISO

Further genes annotated to more specific terms (1):
- Fgf21 (fibroblast growth factor 21)

Identifier: GO:0008543
Synonyms: FGF receptor signaling pathway; FGF receptor signalling pathway; FGFR signaling pathway; fibroblast growth factor receptor signalling pathway
Parent terms: is a cell surface receptor protein tyrosine kinase signaling pathway; part of cellular response to fibroblast growth factor stimulus
Child terms with annotated genes: fibroblast growth factor receptor signaling pathway involved in negative regulation of apoptotic process in bone marrow cell (1); fibroblast growth factor receptor signaling pathway involved in hemopoiesis (1); fibroblast growth factor receptor signaling pathway involved in positive regulation of cell proliferation in bone marrow (1); fibroblast growth factor receptor signaling pathway involved in orbitofrontal cortex development (2); positive regulation of MAPKKK cascade by fibroblast growth factor receptor signaling pathway (6); fibroblast growth factor receptor apoptotic signaling pathway (3)
